# choanal atresia-athelia-hypothyroidism-delayed puberty-short stature syndrome

Organism: Homo sapiens
Source: GenCC gene-disease validity submissions

Genes (1):
- KMT2D (lysine methyltransferase 2D): moderate (autosomal dominant, Illumina) PMID:27991736 PMID:31949313; definitive (autosomal dominant, G2P) PMID:31949313 PMID:32083401; strong (autosomal dominant, PanelApp Australia) PMID:31949313 PMID:32083401; supportive (autosomal dominant, Orphanet) PMID:31949313

Identifier: MONDO:0035651
